Organism: Caenorhabditis elegans
Source: Alliance of Genome Resources disease annotations
Evidence codes: IEA electronic annotation

Associated genes (2):
- T18D3.9 (Mitochondrial inner membrane protein Mpv17): implicated via orthology, IEA based on Mpv17 (Mmu), SYM1 (Sce)
- ZK470.1 (Mpv17-like protein 2): implicated via orthology, IEA based on SYM1 (Sce)

Disease: mitochondrial DNA depletion syndrome 3
A mitochondrial DNA depletion syndrome that is characterized by onset in infancy of progressive liver failure and neurologic abnormalities, hypoglycemia, and increased lactate in body fluids, and has material basis in autosomal recessive inheritance of homozygous or compound heterozygous mutation in the deoxyguanosine kinase gene on chromosome 2p13.
Identifier: DOID:0080121
Synonyms: mitochondrial DNA depletion syndrome 3 (hepatocerebral type); mitochondrial DNA depletion syndrome 3, hepatocerebral; MTDPS3
Parent terms: is a autosomal recessive disease; is a mitochondrial DNA depletion syndrome; is a hepatic encephalopathy
